gibberellic acid mediated signaling pathway
Arabidopsis thaliana, Gene Ontology annotations

The series of molecular signals mediated by the detection of gibberellic acid.

Identifier: GO:0009740
Synonyms: GA-signaling; gibberellic acid mediated signalling; gibberellic acid signaling
Parent terms: is a gibberellin mediated signaling pathway
Aspect: biological process
Evidence codes: IBA biological aspect of ancestor; IEA electronic annotation; IEP expression pattern; IGI genetic interaction; IMP mutant phenotype; TAS traceable author statement

Genes annotated directly (40):
- ZFP6 (zinc finger protein 6): acts upstream of or within, IMP PMID:23506479 | involved in, IBA
- MYB0 (myb domain protein 0): acts upstream of or within, TAS PMID:9625690
- RGL3 (RGA-like protein 3): acts upstream of or within, TAS PMID:11826301 | involved in, IEA
- MYB33 (myb domain protein 33): acts upstream of or within, TAS PMID:11743113
- LFY (floral meristem identity control protein LEAFY (LFY)): acts upstream of or within, TAS PMID:9596637
- SLY1 (F-box family protein): involved in, IBA
- MYB57 (myb domain protein 57): acts upstream of or within, IEP PMID:19325888
- MYB65 (myb domain protein 65): acts upstream of or within, TAS PMID:11743113
- AT5G04010 (F-box family protein): involved in, IBA
- GASA6 (Gibberellin-regulated family protein): acts upstream of or within, TAS PMID:11598220
- RGA1 (GRAS family transcription factor family protein): acts upstream of or within, TAS PMID:11449051 | involved in, IEA
- TOPP4 (type one serine/threonine protein phosphatase 4): acts upstream of or within, IGI with GAI, RGA1 PMID:25010794
- NF-YC9 (nuclear factor Y, subunit C9): acts upstream of or within, IGI with NF-YC3, NF-YC4 PMID:27624486
- GA1 (Terpenoid cyclases/Protein prenyltransferases superfamily protein): acts upstream of or within, TAS PMID:7994182
- PIF3 (phytochrome interacting factor 3): acts upstream of or within, IMP PMID:18053005
- SHI (Lateral root primordium (LRP) protein-like protein): acts upstream of or within, TAS PMID:10368174
- GA20OX1 (2-oxoglutarate (2OG) and Fe(II)-dependent oxygenase superfamily protein): acts upstream of or within, TAS PMID:10330476
- HY5 (Basic-leucine zipper (bZIP) transcription factor family protein): acts upstream of or within, IMP PMID:18053005
- CGA1 (cytokinin-responsive gata factor 1): acts upstream of or within, IEP PMID:20844019
- RGL1 (RGA-like 1): acts upstream of or within, TAS PMID:11826301 | involved in, IEA
- NF-YC3 (nuclear factor Y, subunit C3): acts upstream of or within, IGI with NF-YC9, NF-YC4 PMID:27624486
- GAI (GRAS family transcription factor family protein): acts upstream of or within, TAS PMID:10421366 | involved in, IEA
- GP ALPHA 1 (G protein alpha subunit 1): acts upstream of or within, IMP PMID:12068128
- AT1G68360 (C2H2 and C2HC zinc fingers superfamily protein): acts upstream of or within, IMP PMID:25640859 | involved in, IBA
- AT2G03500 (Homeodomain-like superfamily protein): acts upstream of or within, IEP PMID:25132385 | involved in, IBA
- GNC (GATA type zinc finger transcription factor family protein): acts upstream of or within, IEP PMID:20844019
- PIL5 (phytochrome interacting factor 3-like 5): acts upstream of or within, IMP PMID:18053005
- SPY (Tetratricopeptide repeat (TPR)-like superfamily protein): acts upstream of or within, TAS PMID:12068105
- RGL2 (RGA-like 2): acts upstream of or within, TAS PMID:11877383 | involved in, IEA
- GA3OX1 (gibberellin 3-oxidase 1): acts upstream of or within, TAS PMID:9701576
- ZFP5 (zinc finger protein 5): acts upstream of or within, IMP PMID:21803862; IMP PMID:23506479 | involved in, IBA
- AT3G03940 (Protein kinase family protein): acts upstream of or within, IMP PMID:29255112
- SLY2 (F-box family protein): acts upstream of or within, IMP PMID:21163960 | involved in, IBA
- AT5G18190 (Protein kinase family protein): acts upstream of or within, IMP PMID:29255112
- NF-YC4 (nuclear factor Y, subunit C4): acts upstream of or within, IGI with NF-YC9, NF-YC3 PMID:27624486
- MYB24 (myb domain protein 24): acts upstream of or within, IEP PMID:19325888 | involved in, IEA
- GA2 (Terpenoid cyclases/Protein prenyltransferases superfamily protein): acts upstream of or within, TAS PMID:9536043
- GASA4 (GAST1 protein homolog 4): acts upstream of or within, TAS PMID:11598220
- MYB101 (myb domain protein 101): acts upstream of or within, TAS PMID:11743113
- MYB21 (myb domain protein 21): acts upstream of or within, IEP PMID:19325888 | involved in, IEA
